Organism: Mus musculus
Source: TFLink, small- and large-scale evidence

Targets (2495):
Tpp2, Pink1, Cdc42bpa, Lig4, Cdkl3, Mettl28, Phf5a, Retreg1, Map2k5, Cdk5rap2, Fbxl13, Kansl3, Zmynd19, Rps13, Zmym6, Ttc39d, Vgll4, Abhd17b, Zfp507, Smim14, Sos2, Crem, Srebf1, Cenpl, Ppwd1,
Nampt, Hsp90aa1, Arhgap26, Mcm2, Fkbp5, Timm17a, Slc25a26, Pura, Nol10, Fiz1, Mrps15, Kifap3, Smim8, Engase, Rcc1, Psmb5, Sugp1, Slf2, Cop1, Pla2g2c, Tmed1, Efcab14, Abcc4, Rala, Pex12,
Ipo4, Srxn1, Bbs5, Tigar, Abhd18, Ptcd1, Zfp446, Blmh, Nup54, Mtx1, Sel1l, Vhl, Pym1, Dhrs3, Fbxo34, Rb1, Apoo, Ssbp2, Afdn, Rhot2, Bfsp1, Coro6, Sema4b, Fkbp9, Wdr31,
Ilk, Gorasp2, Arid5a, Orc5, Sem1, Pias4, Hectd1, Agfg1, Npepl1, Pank3, Tlk1, Mrpl33, Atp5mc3, Tmbim6, Lama5, Plekha4, Proser2, Wfs1, Flcn, Ctbp2, Zfp524, Fez2, Commd8, Fbxl3, Tox4,
Cluh, Lrp12, Atp5mj, Pbld2, Paqr3, Ttc14, Rbm15b, Trmt10c, Aff4, Paxx, Syvn1, Tnip2, Zfp219, Hsf2, Styxl1, Top3b, Insig1, Spred1, Zmynd11, Brca2, Slx4, Dusp22, Cstb, Slc25a53, Tefm,
Cep57, Abt1, Zfp407, Pdss2, Mlh3, Spata6, Ankrd24, Crcp, Ddx11, Usp39, Ptprg, Cpped1, Magoh, Hspb6, Hdac4, Sertad2, Zfp386, Mrpl21, Mus81, Asrgl1, Cog7, Fbxo7, Cmas, Rpl32, Mtmr2,
Cfap20, Tmed2, Meiob, Limd2, Dynlt2b, Cops7b, Foxj3, Mrtfb, Stard8, Slc35c1, Mmgt2, Kif9, Marchf7, N4bp1, Mettl4, Eif4g2, Qsox1, Mylip, Dnajc24, Disp1, Mcm3, Rrm1, Iba57, Tmtc3, Vcp,
Gpr107, Wwc2, Atp13a3, Mthfsd, Sde2, Selenom, Edc4, Map3k2, Niban1, Peds1, Rnf126, Arfgap1, Arap2, Plekhb2, Akap9, Clpb, Lsm1, Tmsb4x, Hdhd2, Psmc2, Ubr5, Trub1, Gm20422, Anapc10, Ocel1,
Dmac2l, Ccdc9, Cotl1, Nmi, Setd2, Mtdh, Rabggta, Mapre1, Ints14, Isl2, Kctd15, Srgap1, Kdm1a, Ipo9, Tubg1, Eif2a, Trip13, Rasal2, Hexd, Zbtb20, Slc44a1, G2e3, Sobp, Esrrg, Mars2,
Pop1, Cdh2, Xpr1, Itsn2, Samhd1, Babam2, Pacsin2, Arfgap2, Eefsec, Kiz, Mllt10, Cds1, Tsc22d2, Eps15l1, Prpf3, Oxr1, Stk16, Borcs5, Brd2, Rsad2, Nfkb2, Slc25a22, Dimt1, Prrg4, Ndufb7,
Pbrm1, Actr2, Trp53bp2, Bmi1, Fam227b, Gatb, Calm2, Usp16, Nrbp1, Rps6kb2, Mrps17, Herc2, Zfp36l1, Ap1ar, Tmem161a, Zfp319, St3gal3, Srsf3, Uqcrc2, Dctn5, Herc3, Myo1c, Spink10, Prickle3, Pcna,
Ncbp3, Fkrp, Fbxo36, Stk11ip, Clk1, Sipa1, Leng8, Nxf1, Fbxw2, Vps11, Bcas3, Xxylt1, Rufy3, Sp3, Pnpt1, Slc35b3, Pnpla2, Phf3, Eva1c, Stk3, Emc3, Tnfrsf12a, Carf, Sec61a2, Smap2,
Cacna1c, Tbx20, Ccdc40, Eid2, Rab2a, Max, Gdi1, Umps, Kat6b, Dohh, Degs1, Rrp7a, Chchd7, Slc25a32, Mon2, Azin1, Zfp697, Zfp748, Spata17, Fbxo38, Repin1, Dennd5a, Ercc5, Rab21, Gm20431,
Glt8d1, Cnot6, Get1, Smarcc2, Sh3gl1, Nemp2, Lrrk1, Nsun2, Tmem237, Mul1, Cnot11, Gbe1, Vps18, Magi2, Dcaf13, Stam2, Anxa6, Bdp1, Znhit6, Asb3, Cep290, Cox20, Tpk1, Mcm6, Ltv1,
Myl4, Prr14l, Tbc1d16, Lats2, Vma12, Rnf169, Rpl26, Pcmt1, Zfp747l1, Unc119b, Ndufaf5, Spart, Cpd, Slc38a2, Psip1, Zmym1, Fancd2, Ngdn, Mrpl20, Ccdc126, Srsf10, Zfp213, Tmem260, Jarid2, Zfp292,
Vps33a, Tm9sf4, Ncoa4, Clcc1, Pdcd2, Cdk10, Orm2, Gphn, Fbf1, Rubcn, Tmem222, Ccdc88c, Ifnar2, Gm10941, Zc3h6, Arfip2, Chfr, Ap1g1, Shb, Rps10, Ccdc30, Gsto1, Med13, Cdk20, Hdgf,
Med17, Whrn, E130114P18Rik, Ssr1, Alpl, Neu1, Slk, Fam222a, Slc35d1, Gapvd1, Polr2d, Prkn, Sox6, Rad9b, Ccnl1, Gpr146, Slc26a11, Srp19, Ezh1, Glrx5, Trpc4ap, Adam19, Map4, Gm5464, Zbtb5,
Nprl3, Ctu2, Pmpcb, Rps12, Atxn7, Wdr76, Zfp266, Pigw, Lsm14b, Dnajc19, Sgms1, Mrpl27, Pold3, Ptpn2, Mbd5, Zfx, Rft1, Smad5, Appl2, Prpsap2, Igsf11, Ucp2, Dazap1, Coa7, Hus1,
Ccdc97, Eef1akmt2, Caprin1, Hmgb2, Lonp2, Zkscan8, Atp8b2, Nap1l4, Ggact, Ints5, Jpt2, Wac, Arl6ip1, Wdr7, Tmem106b, Pbx4, Vps13a, Naa40, Chic2, Rps27l, Tfrc, Gm28036, Rars2, Klhl12, Zbtb18,
2310057M21Rik, Dnajc12, Map3k1, Atp5f1d, Commd10, Klhl2, Cyp39a1, Alas1, Mtmr1, Pheta1, Diablo, Rps29, Dcaf8, Phkb, Lrrc42, Slc43a3, Dctn1, Tkt, Dnm1, Ddost, Spsb3, Srpk1, Tns1, Psmd5, Trnt1,
Thada, Cpsf3, Syt7, Ldhb, Nae1, Cul5, D930048N14Rik, Timp3, Zfp426, Sf3b1, Trappc11, Arl4a, Dhrs1, Ears2, Cox16, Ikbip, Abcf1, Fgf18, Gchfr, Dusp11, Dynll2, Gng12, Erlec1, Cspp1, Ubtd2,
Cox18, LTO1, Tob1, Mms22l, Zfp414, Trpm7, Glud1, Bcl11a, Nckipsd, Arl6ip6, Cbarp, Pole4, Snapc3, Cpsf4, Thg1l, Ctnnb1, Hexa, Nup205, Fam222b, Acadl, Agbl3, Nat8f1, Slc39a1, Myl12a, Necap1,
Aspscr1, Glyr1, Otub2, Nfyb, Retreg3, Wars1, H3c2, Smg7, Xpnpep3, Ttf1, Mob1a, Rffl, Pknox2, Orc2, Psma4, Smim29, Hint2, Fmnl3, Sh3bgrl2, Champ1, Chd1l, Ptbp1, Afg1l, Ralgapa2, Mrpl45,
Mef2a, Abcd4, Tmem126a, Sart3, Tmem41b, Tatdn1, Mex3c, Zswim6, Ttc8, Anapc11, Amfr, Zfp729a, Wbp1l, Prodh, Stag2, Tfcp2l1, Dguok, Pms1, Rpl36a, Dhx30, B9d2, Pde6d, Malt1, Rpl12, Arhgef7,
Rpp14, Hnrnpa2b1, Csnk2a2, Ncoa6, Per2, Tent4b, E2f7, Memo1, Irak3, Vma21, Cbfa2t3, 1700064H15Rik, Rrp8, Odad3, Mrpl30, Slc16a10, Tpmt, Rab22a, Sdf4, Poldip3, Klf10, Ppard, Hip1r, Tmx1, Cops5,
Srsf4, P2rx5, Zfp800, Frmd6, Yipf5, Sec61b, Atp6v0b, Qtgal, Actr3b, Ahsa2, Chchd6, Washc4, Ybx1, Uqcc1, Fat4, Taf8, Rnf128, Cbr1, Pnrc2, Sfmbt1, Alad, Hif1a, Zfp703, Fxr2, Zfas1,
Tsen34, Katnbl1, Nde1, Commd3, Pcyox1l, Ap5m1, Nsun5, Ttc28, Rab35, Tmem120b, Cox10, Csrp1, Rrbp1, Lrsam1, Csnk1d, Msantd2, Ddx55, Kbtbd8, Dipk1a, Ascc2, Smarcd2, Hace1, Gars1, Nfix, Eno4,
Wdr11, Klhl18, Atp5f1c, Vta1, Nrm, Akr1b1, Bpnt1, Crls1, Ero1a, Hspe1, Pick1, Dars2, Evi5, Fgfr2, Rnf130, Fars2, Abce1, Slc26a2, Arnt, Ppib, Nfia, Mat2a, Alg11, Slc66a1, Cav2,
Dnajc9, Spcs1, Dtx3, Rhog, Mthfd1, Hmgb1, Kcnh2, Zfp958, Gnl3, Taf4, Cct4, Pkmyt1, Prpf8, Gtf2f2, Nit2, Ap5z1, Usp42, Tuba1a, Psmg2, Lman1, Prim1, Ppp1r12a, Gng10, Itpk1, Bicd1,
Ascl4, Rnf38, Son, Pmpca, Washc3, Mrps18a, Cc2d1b, Rnf166, Rpl22l1, Hsf1, Rgl2, Fdxr, Zfp839, Mxi1, Frg2f1, Cep70, Kctd6, Ttc33, Stk24, Nr2f6, Abcb9, Fbxo33, Pgm5, Ankrd46, Ncoa7,
Septin4, Neu3, Xpc, Gm49486, Acad9, Akap8l, Sacm1l, Zbtb2, Dnajc1, Prkcsh, Ppp1r8, 9430015G10Rik, Rbm33, Parp4, Ccar1, Cbx8, Sec31a, Natd1, Pigyl, Mrps23, Zfp784, Gm20449, Spsb1, Elac2, Rab10,
Eif2b3, Uspl1, Cflar, Zfp628, Wdr53, Cops7a, Zscan25, Foxn2, Dyrk1b, Wdr12, Fbxo21, Pik3ip1, Shprh, Tmem79, Esrrb, Slc5a3, Atg16l2, Hint3, Hspg2, Zfp672, Fnip2, Grsf1, Klhl17, Kbtbd2, Serp1,
Lancl1, Wdr74, Ncbp2as2, Rasd1, Vezf1, Chd7, Scand1, Fra10ac1, Aip, Ccdc66, Ran, Ago1, Angel1, Wdr45b, Gm43552, Dnajc15, Diaph3, Desi2, Mau2, Arl1, Acin1, Rnaseh2b, Secisbp2, Adprh, Ints4,
Phlpp1, Msl2, Chtf8, Rad17, Rnf141, Paip2b, Kat5, Zmiz2, Ccdc186, Shisal2a, Mnmip1, Dcbld2, Zfp148, Ccnb2, Sra1, Serinc3, Arid1a, Lrrc27, Ndufa6, Bcl10, Tbpl1, Upp2, Pmepa1, Cdc37, Spout1,
Myg1, Sae1, Nfu1, Mblac1, Ndnf, Rpl37, Gm5113, Znfx1, Hspa8, Utp4, Traip, Kmt5a, Whamm, Prkra, Ptpn3, Rpap1, Zfp518b, Ranbp9, Kcnj12, Zfp87, Wsb1, Nbas, Sdcbp, Ola1, Kansl2,
Btg3, Pstpip2, Skic8, Atosa, Nosip, Shld2, Rbm43, Mtpn, Rab5a, Wipf2, Chchd1, Mylk3, Camk2g, Rap1gds1, Srd5a2, Arid4b, Vps36, Cyp2r1, Mier1, Tceanc, Tapt1, Tmem214, Slc25a11, Rpl35a, Ubap2,
Gpn3, Mfsd11, Rps15, Eif4e2, Mkln1, Zgrf1, Tada2a, Ankrd26, Ahctf1, Errfi1, Zzz3, Mfap1b, Inpp5e, Irf1, Sugct, Dnttip2, Wdr38, Zfp846, Esf1, Inip, Ccdc107, Washc2, Ube2e3, Phf14, Fbxo9,
Nipa2, Traf6, Fbln1, Wwp2, Gpatch1, Lrrk2, Selenof, S100a10, Sfpq, Tmem39b, Cul7, Slc35b1, Stradb, Pdha1, Atg5, Phactr4, Ndufab1, Mlxipl, Eaf2, Slc31a2, Usp49, Ggps1, Lca5l, Zranb1, Alkbh8,
Psph, Calm1, Nr6a1, Sgce, Rnh1, Wdr75, Lactb2, Brd9, Atp10d, Pknox1, Senp5, Usp34, Dr1, Ndufb9, Commd1, Nup188, Polr2c, Tmem218, Relt, Rab1a, Pkp4, Mapk1ip1, Rnf157, Sar1b, Plekho1,
Ankrd29, Rere, Pepd, Socs2, Knstrn, Coq5, Msi2, Slc46a3, Rrn3, Snapc4, Fbxw9, Cpt2, Slc35d2, Fam234b, Ptp4a2, Ppp3r1, Bag4, Atp9b, Pigg, Cox6a1, Rps3, Atg4d, Lrrc57, Psma1, Aasdh,
Kbtbd4, Nsmaf, Zfp395, Rap1b, Med21, Stx11, Zfp644, Trim17, Mreg, Sf3b2, Rps8, Cdc37l1, Asb7, Atp6v1h, Rab2b, Tzmp1, Flii, Card10, Tubb2a, Zbtb22, Atic, Map3k20, Mosmo, Akt2, Cep120,
Rpl13a, Zfp157, Por, Gcfc2, Nkiras2, Cfap36, Kcnb1, Rhot1, Ankmy2, Ppp4r2, Pds5b, Entr1, Dyrk1a, Zfp81, Sh2b1, Poglut1, Zc3h15, Psma6, Ca7, Rassf8, Cdh4, Ccdc134, Sfxn4, Cul2, Tmem223,
Ostm1, Tsen15, Pcm1, Elf2, Uqcr10, Afap1, Nuf2, Lsm2, Hlf, Braf, Ano10, Gm10382, Asnsd1, Lzic, Prpf19, Zbtb10, Pcmtd1, Apaf1, Wdfy1, Rasa2, Supv3l1, Sri, Eif4h, Bzw2, Nars2,
Tmem11, Nomo1, Grk2, 4930558K02Rik, Cyfip1, Apba1, Ctnna1, Rps24, Mif, Ddx51, Polrmt, Pomt1, Gins1, Exoc5, Trappc2l, Tcaf1, Sumo3, 2810021J22Rik, Polr2k, Phpt1, Kbtbd6, Cs, Pold2, Pcbp1, Hexim1,
Cep41, Zc3h18, Fam217b, Zbtb17, Elmod3, H2ac25, Sgsh, Lrrc75a, Acot7, Ark2n, Atp6v1b2, Fuca2, Sufu, Mprip, Limk2, Ormdl3, Arpc3, Ptgr2, Gtf2a1, Rfx2, Pfkfb3, Rrm2, Bhlhe41, Slc35a4, Ddb1,
Clint1, Rbm18, Ndufv1, Zfp280d, Btf3, Atp9a, Dnajc17, Pcbp2, Dhx40, Tspan13, Rmnd5b, Cd2ap, Exosc3, Amdhd2, Slc25a23, Casc3, Srsf7, Ndufs4, Ankrd34b, Hmgxb4, Hspa9, Slc22a23, Afg3l1, Gtpbp6, Eef1a1,
Hcfc2, Styx, Polr1f, Ifrd2, Smpd4, Kctd18, Drc8, Mphosph8, Ciapin1, Prdm1, Uba6, Gm49342, Scrn3, Zfp84, Zmynd8, Srsf6, Klf2, Cenpu, Trim27, Gorasp1, Cdk8, Dolpp1, Pcgf5, Rpl5, Tk2,
Cfap298, Slc48a1, Pex10, Snu13, Yrdc, Ythdc1, Tsc22d1, Gm5617, Zc3h4, St13, N4bp3, Fam32a, Taf9, Ggnbp2, Timm21, Akap13, Orc3, Acvr1, Mplkip, Ring1, Immt, Pts, Actn4, Pde7a, 2610008E11Rik,
Klhdc4, Mrpl44, Taok3, Tex30, Epc1, Trap1, Usf1, Eogt, Zscan2, Erp29, Fam174c, Fyn, Rnf26, Suds3, Ccdc62, Rnft1, Kiaa0895, Dgat1, Slc25a27, Rassf2, Rmdn1, P3h1, Usp31, Sos1, Arf1,
Tmem38a, Pgbd5, Plec, Nop58, Tmem68, Tor1b, Trit1, Trim44, Slc25a36, Josd1, Clcn7, Ric8b, 3300002I08Rik, Armc10, Mfap3, Hsf4, Lyrm2, Polg2, Fhl1, Mitd1, Ghr, Dclre1a, Drosha, Pdzd2, Apeh,
Dnaja4, Hoxd1, Xiap, Bbx, H13, Atp8b1, Rfk, Qdpr, Tia1, Srsf2, Tmem164, Pacrg, Ggct, Rab18, Exosc8, Epg5, Map2k6, Klhl35, Snrpd1, Idua, Cep72, Shc4, Morn5, Rhbdd2, Tbc1d9b,
Guf1, Rnmt, Tbl1xr1, Bop1, Rpp38, Pramel12, Dele1, Ankrd13c, Preb, Tmem116, Rogdi, Gm20715, Snai1, Polg, Ddx3x, Tsr2, Ubxn1, Lekr1, Rpl7, Slc30a1, Ppp2r2a, Dtwd1, Ptpra, Fgfr3, Sdhaf2,
Larp7, Sgk1, Rnf145, Sppl3, Pik3r4, Ccdc90b, Coxfa4, Nt5m, Mgat4b, H2ac18, Zranb2, Mettl3, Rimkla, Rev1, Sfi1, Lins1, Aloxe3, Smox, H4c1, Mrps6, Uqcc2, Mtr, Gatc, Prpsap1, Btbd8,
Tsg101, Nup58, Bloc1s1, Psme1, Btbd9, Kpna2, Lrrc8d, Tgfb2, Gstz1, Atg16l1, Slc35h1, Ndufs1, Zmat1, Psmd12, Uba52, Ap2b1, Zfp560, Tmem216, Irf2, Tcf4, Polr3c, Gga2, Nubp2, Acot9, Ift46,
Zfp619, Nckap5, Pacrgl, Cbx7, Igsf9b, Dolk, Zfp746, Bet1, Ufsp2, Gdf10, Dhps, Psmg4, Tom1l2, Dnaja1, Sepsecs, Mgat2, Ctdspl, Add1, Gk5, Cntrl, Cenpw, Tmem219, Ttc21a, Atp7b, Trim36,
Map2k2, Gm20521, Egln1, Ncbp2, Prox1, Vamp2, Proser3, Map2k1, Map3k8, Tpm1, Rhobtb1, Snx7, Ubald2, Smad7, Alkbh3, Gpatch2l, Pou2f1, Ppid, Taf13, Zfp384, Ndufaf7, Zfp592, Ubn1, Pcmtd2, Frat2,
Ppp2r2d, Dnah6, Megf9, Hsd17b12, Brms1, Mrpl15, Cenpk, Ier5l, Rdh5, Erlin1, Zmiz1, Ubxn11, Sptlc1, Kbtbd7, Dvl2, Gnaq, Ccdc6, Stkld1, Gcc2, Thbs3, Cers2, Rapgef2, Phldb1, Ywhae, Stag1,
Pstk, Cdc27, Sec24a, Rwdd3, Dnajc2, Tmem106c, Samd4, Glb1l, Lmnb1, Edem3, Tnip1, Csk, Smad4, Ano4, Tinf2, Slc37a3, Grn, Ddx59, Phip, Ndfip1, U2af1, Wbp4, Grap, Zfp146, Rgs12,
Cox7a1, Grhpr, Tmco1, Eepd1, Taco1, Fhl3, Zmat5, Spin1, Fdx1, Eif3b, Hipk1, Chd1, Hdac7, Ubn2, Polr3a, Gipc2, Yif1b, Maea, Tmem170, Ptbp2, Smarcad1, Zfand1, Hacd2, Fry, Dnai7,
Ctsd, Prcc, Vps29, Lrrc8b, Abhd5, Zfp512b, Rreb1, Aurkb, Grk5, Ndufb6, Ift88, Zyg11b, Fyttd1, Sqstm1, Vbp1, Nme6, Rnf6, Kpna4, Mapt, Itsn1, Samd10, Lama2, Pisd, Aen, Golga1,
Malsu1, Oat, Mak16, Copb1, Tmbim4, Nadk, Espl1, Ppme1, Ssbp1, Cxxc5, Mtfr1l, Bnip3l, Dennd11, Txndc15, Wdsub1, Bbip1, Msto1, Atl3, Spata2, Drc3, Reep3, Rnf11, Ralgps1, H2az2, Guk1,
Slc36a1, Rsrc2, Slc35e3, Med1, Etv6, Dnai4, Npepps, Tmem135, Capn7, Nfx1, Zfp710, Spg11, Cox7c, 2410002F23Rik, Ube2z, Hic2, Ubxn6, Sirt6, Naa20, Dedd, Triap1, Rccd1, Ncln, Phyh, Myo5a,
Pxmp4, Fxr1, Rmi2, Cdin1, Lpgat1, Tmsb10, Snapin, Xrn1, Map3k7, Tox2, Fam216a, Top6bl, Nt5dc1, Eme1, Atxn2l, Pcgf2, Cct8, Rpl23a, Rpl18, Tcea1, Tcf25, Decr1, Smad2, Atpaf1, Ube2d3,
Zfp62, Srp9, Ppip5k1, Lrfn2, Stc2, Arhgap35, Rcsd1, Fkbp4, Gm10549, Ccz1, Tmem248, Atxn7l3b, Rnf123, Tapbp, Srfbp1, Lbhd1, Resf1, Pwwp2a, Nmnat1, Ubfd1, Safb2, Manba, Spdl1, Rab1b, Cdk9,
Smg9, Mrpl11, Napa, Ylpm1, Impdh1, Nme2, Adck5, Ppp1r13l, Lpcat4, Coq10b, Trim2, Pdap1, Pccb, Fam120a, Itgb1, Adpgk, Atxn2, Sec24b, Ube3d, Hes1, Atp6v0c, Cplane1, Ppp1r15a, Macrod2, Haus1,
Map1lc3b, Aurkaip1, Ldb1, Qser1, Polr1g, Trip12, Cpt1b, Snx15, Atn1, Gm2a, Prdx1, Eif4enif1, Amz2, Arhgef1, Akt1s1, Cux1, Phf7, Ccdc34, Slc43a2, Pdp1, Smyd5, Polr2j, Polk, Gpatch2, Bcl2l2,
Dnajb1, Mrpl43, Pcca, Tanc2, Cish, Ubxn2a, Fzd3, Ppp2r5a, Tram2, Amotl2, Gramd4, Pias2, Scube1, Tjp1, Pigc, Foxn4, Kcmf1, Zfp235, Lage3, Agk, Zc3h12c, Wdr48, Cilk1, Alg1, 4933424G06Rik,
Tgs1, Fam98c, Prkab1, Eif2ak1, Ptrh1, Vegfb, Snx5, Parg, Wdr70, Pgap2, Ppp3ca, Nfil3, Zfp12, Tmed9, Ankrd37, Sec62, Nifk, Pnp, Ppp2r3a, Blvra, Dcaf1, Lrpap1, Alg2, Mettl16, Zfp661,
Siral2, Naa25, Ptpn4, Gm12258, Ccdc77, Kalrn, Oaz2, Vpreb1a, Polr3d, Zfp91, Jak1, Ppp1r3c, Zfp143, Rfx7, Dnajb2, Ndufs6, Abca1, Gas2, Isy1, Fbxo31, Slc10a7, Mfsd8, Tet1, Nmnat3, Heatr6,
Stx16, Unc13b, Ergic2, Fam43a, Myo6, Tarbp1, Ythdf2, Ccdc43, Rufy4, Zbtb34, Creb3, Gstcd, Timm10b, Vps37b, Gnb1l, Acy1, Psmd4, Mob2, Cebpz, Fgfr1, Mmadhc, Ddx6, Mex3b, Drg1, Dnpep,
Plekhg2, Rmc1, Mrps12, Thoc2l, Fermt2, Orc4, 4921504E06Rik, Eif5b, Tmpo, Znrf1, Abhd12, Flywch1, Ppp1r2, Prrc2c, Lemd2, Zfp105, Mrpl40, Tbc1d17, Opn1sw, Lin9, Gtf2b, Maf1, Osgin2, Sfswap, Kri1,
Prmt9, Lrch4, Mars1, Ube2l3, Mmp28, Xrra1, Yeats4, Zscan21, Rbm25, Hspd1, Ube2m, Coxfa4l3, Ggcx, Tcaim, Lrp6, Plag1, Vamp4, Samd1, Fam90a1b, Larp4b, Rer1, Haus2, Commd1b, Nup42, Cpsf1,
Dmxl2, Zfp532, Pdzrn3, Tm2d1, Rwdd2b, Dhodh, Trp53rkb, Slc2a1, Dag1, Cep76, Mapkbp1, Cltc, Sod1, Rbmxl1, Mrps21, Gm5475, Zscan22, Hs2st1, Ak6, Rnf185, Dpm1, Ccdc71, Lnpk, Usp8, Lap3,
Fbxo24, Ftcd, Peg10, Srp14, Aplp2, Gmeb1, 1810062G17Rik, Echs1, Krabd3, Anxa5, Brd10, P4hb, Pak2, Cep85, Syn3, Wdpcp, Stpg2, Aftph, Fam20b, Nmbr, Hilpda, Vps54, Fam120b, Mapk8, Tfam,
Ccdc50, Wdr4, Cnnm3, Eif4g3, Nsmce3, Nsd3, Endov, Tm7sf3, Adam23, Sqor, Parp2, Dnhd1, Abl2, Ralgapa1, C2, Sbno2, Tm2d3, Pola1, Lpcat3, Usf2, Bcar3, Rbm22, Ift70a2, Ppp6r1, Asl,
Dpp8, Ulk2, Timm23, Hmox1, Carinh, Gadd45a, Nrep, Lsm3, Atp2b1, Rnf41, Adgra3, Aco2, Tomm22, Ndufs3, Ldah, Osbpl1a, Mterf4, Retsat, Hadhb, Baz2b, Elf4, Bcl6, Trp53rka, Tnks2, Acaca,
Cfap184, Strap, Gatd1, Hspa1b, Crim1, Tcam1, Bend7, Gm21985, Ube4a, Rbpms, Elmod2, Cpne1, Luc7l, Pcsk7, Rnf167, Gm26965, Terf2, Reep4, Bckdk, Gm10643, Ndc1, Dync2li1, Bscl2, Larp1, Cant1,
Nfrkb, Usp45, Rsph3b, Thoc1, Rab12, Lsm11, Prpf6, Afg2a, Eri1, Gmeb2, Odad4, Tor1aip1, Ppfia1, Slc22a4, Rpl23, Gmfb, Birc6, Itfg2, Atg12, Atp5f1a, Gpcpd1, Hmbs, Nabp2, Zfp207, Mef2c,
Actr1b, Itch, Rcor3, Calm3, Ermp1, Spcs3, Pik3ca, Psmd9, Vti1b, Hnrnph3, Srd5a1, Rpl21, Atg4c, Rab7, Krcc1, Usp11, Tlcd1, Prkar1a, Tab2, Brpf3, Pcid2, Prkci, Dtd2, Rbm12, Vps35l,
Kif24, Rasd2, Ints12, Frat1, Coq9, Ripk1, Peli1, Slc35e2, Zbtb46, Arpc1a, Hectd4, Mrpl42, Klf13, Rc3h2, Ubiad1, Cyb5r4, Zc3h12a, Pdxk, Tada1, Dnajc11, Ass1, Acvr1b, Slc25a4, Tpd52l2, Ogdhl,
Mnat1, P2rx4, Acads, Mtres1, Mettl21a, Wdr41, Paip1, Riok2, Ndfip2, Man1a2, Ndufv3, Stxbp1, Ltbp1, Hbs1l, Emsy, Atxn7l3, Snrpe, Cdk13, Stim1, Surf4, Prdx3, Trp53i11, Bud31, Tfeb, Pkia,
Rtca, Immp2l, Mff, Cep126, Garre1, Napb, Mfap1a, Ypel5, E2f5, Cnep1r1, Bahcc1, Sgf29, Ube2j1, Poldip2, Ccnh, Foxred2, Cic, Ncoa5, Myo19, Lca5, Chuk, Mapk8ip3, Dnajb12, Plod1, Ipo13,
Ets2, Mecp2, Ppara, Tex261, Hrh2, Pou2af3, Evl, Zfp382, Prmt5, Tut4, Stk4, Pnrc1, Gem, Fam76b, Pbx3, Rab40c, Ccdc88a, Fbrsl1, AY074887, Crbn, Mrpl53, Kansl1, Pnpla3, Bmp2k, Myzap,
Slc19a2, Dmac2, Pam, Slc12a6, Tmem147, Mcur1, Ubxn2b, Prdm11, Spats2, Rbm7, Socs6, Smg5, Lhpp, Iqcg, Ublcp1, Rras2, Fdx2, Mrpl58, Bap1, Iscu, Wdr18, Txndc9, Lmbr1, Atf6, Map3k3,
Coq3, Rpl31, Jak2, Psmc4, Cbfa2t2, Kpna7, Ctbp1, Smdt1, Phrf1, Pgap3, Mroh1, Stx12, Serinc1, Ap4e1, Wdr5b, 3110070M22Rik, Pttg1, Mettl1, AA474408, Ap2m1, Mitf, Mboat7, Nfatc2ip, E4f1, Pot1b,
Cirsr, Arid2, Nyap1, Kansl1l, Sh3bgrl3, Plaa, Gamt, Pik3cb, Ehmt2, Klf3, Nsmce1, Plin2, Cecr2, Trappc10, Akap10, Rpe, Tbc1d5, Zfp637, Mbip, Aff1, Smc3, Kcnq1, Pik3r3, Crebl2, Ppp2cb,
Papola, Wdfy2, Rorc, Sugt1, Tsen2, Def8, C2cd3, Ptpn12, Sort1, Mtif3, Sub1, Abr, Mtfr2, E130116L18Rik, Txnip, Ift25, Tmem165, Wtap, Ttc4, Kntc1, Plekhm3, Plekhg1, Sphk2, Zbtb33, Chd2,
Prdm15, Dnajb9, Epn1, Rfx5, Fmr1, Iqank1, Rida, Magt1, Polr1b, Arc, Tmem109, Ctdsp1, Nat10, Ptbp3, Kidins220, Fam171b, Coil, Mims1, Naa12, Nbeal1, Phf20, Agap3, Zfp866, Atp1b3, Eloc,
Hikeshi, Shq1, Abcb6, Itgb1bp1, Tfe3, Poli, Cltb, Wipi2, Iqcb1, Sec22b, Stk32c, Kat2a, Klf11, Tdrd3, Hus1b, Arih1, Dusp1, Riox2, Lamtor5, Ap3m2, Tbc1d13, Nop56, Ginm1, Med30, Prpf40a,
Fbxo25, Pbld1, Aldh3a2, Hp1bp3, Cdc42, Tmem230, Usb1, Selenok, Jrk, Ddhd2, Mamdc4, Thrap3, Snrk, Tars1, Alg5, Qtman, Ppp1r11, Arfgef1, Tprkb, Smim11, Nudt16, Rasl11b, Echdc1, Hira, Fam3c,
Camsap2, Xpo6, Reps1, Kin, Gm3411, C2cd5, Derpc, Flywch2, Usp18, Ier3ip1, Nubp1, Klhdc8b, Csnk1a1, Apbb3, Lta4h, Hnrnpl, Gtf2a2, Asb8, Slc15a4, Pxk, Ech1, Hand2, Stard13, Zfp709, Ywhaq,
Rnf115, Trappc5, Ighmbp2, Bod1l, Sf3a3, L2hgdh, Det1, Trip11, Nudt2, Tipin, Shoc2, Tmem183a, Cbx1, Prpf39, Rrp1b, Sf3b4, Kif3a, Lcor, Nars1, Rwdd1, Btbd7, Saal1, Cep95, Pcyt2, Glcci1,
Pdss1, Fibp, Vrk2, Kctd12, Focad, Camk1, Ubc, Fem1c, Sptlc2, 4931422A03Rik, Cul3, Tbcc, Rpl28, Akr7a5, Ahnak2, Notch4, Brd7, Sike1, Wdr25, Dda1, Cul4a, Stard3nl, Gpatch8, Nf1, Tusc1,
Net1, Slc25a24, Txnl4a, BC025920, Commd9, Eif4g1, Cldn34c1, Rbm4b, Tprg1l, Twnk, Sucla2, Parp9, Mfhas1, Gm28539, Snx8, Fbxo45, Rbks, Otulin, Spaca6, Mgme1, Ankrd54, Aars2, Cops8, Cnppd1, Carm1,
Atg10, Angel2, Kif16b, Inpp4a, Setd6, Zkscan1, Pgghg, Kctd5, Atp6v0a1, Lmo4, Yaf2, Dst, Tmem170b, Dennd10, Mxd1, Pex3, Rdh10, Eef1b2, B3glct, Tmem267, Pnisr, Tmem220, Rnf7, Rsad1, Sacs,
Zfp940, Ttk, Pjvk, Mrrf, Kdm1b, Ttc16, Nelfa, Rtn4, Ttc7, Cpsf6, Lars2, Zfp606, Hadha, Dpysl2, Auts2, Cnbd2, Patz1, Noc4l, Lin7c, Dstyk, Fam161a, Hoxb6, Etfrf1, Chmp6, Nop10,
Pfas, Tln1, R3hdm2, Morn1, Capzb, Hmgn2, Ube3c, Pofut2, Msh6, Anxa11, Usp22, Stx6, Cnot6l, Rabggtb, Cirbp, Plekhm1, Ablim1, Tmem14c, Optn, Siah1a, Ndrg3, Fam168b, Zfyve19, Haus3, Gata4,
Ctr9, Ifngr1, Coa5, Ric1, Ubxn10, Chd8, Lyrm4, Brd3, U2surp, Me2, Tex10, Ndufs2, Palb2, Gm3625, Stau2, Usp47, Fcgr3, Rnf103, Dmd, Aaas, Ccnl2, Relb, Unc50, Zdhhc5, Jmjd1c,
Taf12, Sc5d, Spcs2, Zfand3, Sltm, Eef1akmt3, Agtrap, Arhgef11, Gart, Gm10840, Cyp51, Rab3gap1, Gosr2, Prrg2, Snx18, Edem2, Osbp2, Poln, Cdc42bpg, Mcfd2, Gfod2, Atp6v1c1, Slc9a8, Rbsn, Rpp21,
Pebp1, Sharpin, Ormdl2, Mccc1, C1galt1, Wbp11, Rps6, Rufy1, Rnf13, Rnf216, Azi2, Klf7, Aqr, Vac14, Kdm4b, Farsb, Vwa1, Mrpl52, Zfand5, Uggt1

Transcription factor: Jph2 (junctophilin 2)
